Sirtuin modulator 2
Homo sapiens, Probes & Drugs

Targets (4):
- POLB (DNA polymerase beta): biochemical pActivity 4.15
- LMNA (lamin A/C): biochemical pActivity 4.7
- RORC (RAR related orphan receptor C): biochemical pActivity 5.0
- AMPC: biochemical pActivity 5.5
